nucleolar exosome (RNase complex)
Homo sapiens, Harmonizome dataset GO Cellular Component Annotations 2023

Link: http://amigo.geneontology.org/amigo/term/GO:0101019
Set type: cellular component
Association: gene-cellular component associations from curated gene annotations
Measurement: association by literature curation

Genes (10):
EXOSC1, EXOSC10, EXOSC2, EXOSC3, EXOSC4, EXOSC5, EXOSC6, EXOSC7, EXOSC8, EXOSC9
